Organism: Mus musculus
Source: CellMarker 2.0
Tissue: Aorta
Condition: normal

Marker genes (4):
- Cd3d (CD3 antigen, delta polypeptide): single-cell sequencing (PMID 29545365)
- Cd79a (CD79A antigen (immunoglobulin-associated alpha)): single-cell sequencing (PMID 29545365)
- Cd8b1 (CD8 subunit beta 1): single-cell sequencing (PMID 29545365)
- Nkg7 (natural killer cell group 7 sequence): single-cell sequencing (PMID 29545365)

Cell type: Lymphocyte, Aorta
Cell Ontology: CL:0000542
Papers: Single-Cell RNA-Seq Reveals the Transcriptional Landscape and Heterogeneity of Aortic Macrophages in Murine Atherosclerosis. Circulation research 2018 (PMID 29545365)
